Transcription factor: HIF3A (hypoxia inducible factor 3 subunit alpha)
Species: Homo sapiens
Database: ChEA3 tissue library, breast
Content: genes co-expressed with the factor in samples of this tissue

Co-expressed genes (300):
CHST12, SAG, ZNF383, SCLY, MCF2L2, RP11-111M22.2, CA5A, CHST6, SLC7A14, KCNMB1, KLHL33, ZNF70, RP11-455G16.1, RNF125, MORN3, UQCRHL, GALR1, AP4S1, GPALPP1, PPP5D1P, TRMT9B, CTD-2521M24.4, CCR4, DAPK2, CRYBB2P1,
TCAF2, FBXO48, RPS6KA5, PCDHB1, TOGARAM2, KIR3DX1, MAS1, ATP10B, RP11-583F2.1, ZNF506, CCDC30, ALG14, LRRC2, ASB18, KLRD1, C2orf81, SCN3B, KCNV1, RP5-1000K24.2, OLA1P3, ABCA9, NPFFR1, DNAL1, NANOG, GTF2IRD2,
ZNF268, RP11-74M13.4, SV2B, RP11-169L17.3, YIPF4, PKD1L2, DRC8, CNR2, OR7D2, CACNA1A, SLC26A8, ASPA, CDH8, RP11-2I17.1, ZKSCAN3, ETFBKMT, DMAC2L, CRPPA, TBC1D8B, OR11A1, CDH7, RP5-994D16.11, HTN1, NOS1, SLFN12L,
RPLP0P2, WTIP, ONECUT3, FGF13, GPR82, ACBD7, PIGP, ZIM3, HNRNPA1P54, PDZD7, KCTD19, LRRC57, RP11-44F14.1, ZNF891, MTO1, TCF23, CYB5R5, CASP10, EFCAB11, MYLK3, PCDHA4, CFAP92, TMEM236, CDKL5, TMC2,
AC156455.2, INO80C, ABRAXAS1, ZNF844, MPLKIP, NMNAT1, CABP1, HELB, SLC4A5, RP11-307A17.2, HERC2P8, CFAP69, HYKK, ZNF99, RAB2B, TRIM72, C4orf36, SRD5A1, HINFP, RP11-617J18.1, TMEM212, ZNF493, EYS, ZNF519, SULT1B1,
SLC35E3, DACT3, ZNF674, HERC2P5, HTN3, DNAI4, KPNA5, DDX25, AC008072.1, ZNF396, CYP3A5, ABCC9, LYRM4, DRAXIN, ATXN3, PGBD4, CFAP221, FBXL18, CTCFL, KIF6, XKR9, SEC14L6, RNFT2, GRAMD4P3, ASB3,
FEM1A, ODF2L, ZNF445, RP11-339B9.1, AC016712.1, C2orf92, ZNF766, VRK3, UNC13C, C12orf60, CCNB3P1, SLC6A20, ACOT11, LINC02898, ALG11, CCL16, REXO1L1P, IDO2, XKR4, ZNF793, CCT6B, FAM153B, ZNF554, ZNF154, CACNB4,
SKINT1L, SNX29P2, MIR9-1HG, FAM227A, ZNF333, RP11-15G8.1, ZNF546, OTOA, AC008565.1, PRXL2C, AC008132.13, FRK, TBC1D32, ZNF665, CA5B, RILPL2, GABPB2, FSIP2, WDPCP, HAP1, LRRC36, ZNF713, GSG1, PPIAL4G, AGBL4,
NKAP, SLC3A1, CSPG4P12, PLCXD1, ASTN2, CLNK, LCTL, ZNF829, IZUMO1, L2HGDH, ZNF430, OR7E94P, PXYLP1, HHLA1, ZNF471, SLC30A4, ZFPM2, INTU, SHE, IMPG2, AC111200.2, RFTN2, SLC25A16, ATP6AP1L, CCDC122,
CCDC144A, LILRA2, RAD51D, CHRNA7, THAP6, LRCH3, ATP1A4, CYB5R4, ZBTB8B, ZNF716, STK33, RILPL1, PGM5P2, RP1-274L7.4, TPH2, HLA-DQA1, APOBEC3D, LYRM7, MTRFR, PCBD2, MIPOL1, SEPTIN7P2, TMEM182, FAM221A, FAAP24,
FAM241A, AGBL1, ZNF677, ZNF667, PARP15, ORAI2, COL28A1, SHISA9, NEK5, MS4A10, ANKRD45, UBE2D4, ST8SIA1, CORIN, CTD-2311M21.2, OPRM1, DNAH9, PNLIPRP1, IQCF3, ZNF850, FAM228B, STARD9, C4BPB, GADL1, EFCAB5,
TMEM192, RP1L1, SLC14A2, NME7, GEMIN6, TSLIG1, GLIPR1L2, OLA1P2, RP11-484L7.2, SMIM31, RPAP2, ADAM32, ORC4, ZNF670-ZNF695, MANSC1, SLC9A4, AL023806.1, ZBTB8A, LRRTM4, TLCD2, TEX35, BORCS8, ARHGAP22, SLC24A4, TMEM266
